Set: PMC9365857-41598 2022 17887 MOESM1 ESM.docx-1-IKZF4 IKZF4
Species: Homo sapiens
Database: Enrichr library Rummagene transcription factors
Study: PMC9365857
Set type: gene sets mined from supplementary tables of open-access papers
Resource: https://rummagene.com/

Genes (36):
AFAP1L2, APH1B, ARHGAP31, ARHGEF2, ARHGEF3, ATF3, CAMP, CAPN9, CAPRIN2, CGNL1, CHSY1, COL1A1, CRPPA, DKK3, DNAAF9, FGFRL1, FILIP1L, GFI1B, GNB5, IRAG2, MT1X, MT2A, NOTCH4, PGAM1, PGAM4,
PIK3CG, PIP5KL1, PODXL, PPP1R3B, PRAG1, RIPOR1, RNF144A, SLC25A30, TBC1D24, TRIB1, ZFP1
